GO term: regulation of systemic arterial blood pressure by renin-angiotensin
Species: Macaca mulatta
Database: Gene Ontology annotations
Description: The process in which renin-angiotensin modulates the force with which blood passes through the circulatory system.
Identifier: GO:0003081
Synonyms: blood pressure regulation by renin-angiotensin
Parent terms: is a regulation of systemic arterial blood pressure by hormone
Child terms with annotated genes: regulation of systemic arterial blood pressure by circulatory renin-angiotensin (11); regulation of blood volume by renin-angiotensin (1); maintenance of blood vessel diameter homeostasis by renin-angiotensin (3)
Aspect: biological process
Evidence codes: IEA electronic annotation; ISS sequence or structural similarity

Genes annotated directly (4):
- ACE (angiotensin I converting enzyme): involved in, IEA
- ACE2 (angiotensin converting enzyme 2): involved in, IEA
- AGT (angiotensinogen): involved in, IEA
- ENPEP (glutamyl aminopeptidase): involved in, IEA; ISS

Further genes annotated to more specific terms (10):
AGTR1, ANPEP, ATP6AP2, CPA3, EDNRB, MME, PRCP, PREP, REN, SERPINF2
